Organism: Homo sapiens
Source: ChEA3 tissue library, urinary
Content: genes co-expressed with the factor in samples of this tissue

Co-expressed genes (300):
HOXD13, GABRD, CSPG5, SERTM1, GSTM3P1, LINGO1, BRSK2, VAX1, PAX3, GSC, NKX2-2, NKX2-5, CDC25A, RNF40, GBX1, RACK1, LBX1, MCM2, SLAIN1, ZNF689, DIRAS1, DHFR, ISM2, NKRF, PITX3,
DPYSL5, GATA4, PARP1, RAC3, CDX2, ACTN2, SHISA7, TRAP1, PCDH8, MYOM2, PAX7, IGF2BP1, NPAS1, NRN1, NUP205, REEP1, PRRT4, MTHFD1, SYT3, RFC5, ENPP1, GEMIN4, NT5C3B, EXO1, POU4F1,
NEUROG2, UGT3A2, JPH3, SLCO5A1, EN2, DCLRE1A, GLO1, NKX3-2, MLC1, SCML2, HEY1, LHX8, NUP133, DLX4, SLC35F1, SLC18A3, NCAPD3, PRAC1, C1QBP, SKP2, SPPL2C, BARHL2, CDC45, AC073135.3, DEAF1,
RP13-16H11.9, C1QL2, GRP, NEUROD6, OR4E2, RP13-77O11.8, SSX15P, SLC6A15, FRG2FP, OR4E1, ZNF768, CDT1, RP11-552J9.9, LMX1A, MCM10, KRT40, RP11-552J9.11, AMER2, AGK, RIMS4, KCNQ2, SSRP1, SP9, ARX, CCT7,
CALCB, DHX30, TIPIN, ARHGDIG, PRMT5, RADX, RPS2, ADARB2, KCNK18, EEF2, LINC02693, RCC1, UBE2O, ADGRA1, GOLGA8VP, RPA2, RFC2, VAX2, JPH1, LOXHD1, FZD9, FRG2C, CRHR1, CKB, STMN4,
SNCB, MPP2, DIS3, MPI, TAF5, NME4, PFAS, ADAM11, SMOC1, TCOF1, WNT10B, TMEM114, REEP2, NT5C1A, PCGF6, MCM6, MCM7, TARS2, CERS1, WASF1, NKX6-1, HDHD5, TAF4B, POLA2, SERBP1,
BLM, CCT4, USP39, PUSL1, DRD2, CCT3, CDC7, ADRA1D, SPHKAP, PDXP, USP1, GRK6, AMOT, EFTUD2, SOX1, RPL36A, MCM3, CTC-327F10.1, GLA, RPRD1A, TCF24, XRCC6, HAND1, BIRC5, SPINK2,
PPA1, MCM4, AARS2, TRIM9, GEMIN5, NOP14, FEN1, POLR3A, CHAF1A, TCP1, IGLVIVOR22-1, BCOR, DARS2, TPTE2, SFXN1, GTF3C1, SSX6P, TEX36, COPS3, CDC6, NKX2-8, POLD1, CILP2, HOXC11, MAZ,
KATNB1, STEAP1, RPS4X, MCMBP, NOC2L, CRYGD, RNF138, ANKRD18DP, CBX2, SENP3, MRPL37, SSX19P, RRM1, POLR1B, ABT1, TMEM215, BORA, ORC1, KRTAP4-11, DTL, POLA1, DDX20, ABCF2, JAKMIP2, RNASEH2A,
CCDC140, MATK, SNRNP40, CDC23, VPS33A, WNT3A, SNRPB, NCAPH, RANBP1, PRC1, NPTX1, CYP26B1, NVL, SNAP47, LHX2, EIF3I, KATNA1, DLX1, CENPV, RP11-369K16.1, NDST4, RP11-552J9.12, DEPDC1, CTPS1, KCNB2,
RRM2P3, DNAAF3, ERFE, DLX2, FARSA, INTS14, MDC1, KRTAP10-6, SIX1, XRCC3, PMPCA, RP13-34L8.7, HSF2, LIN9, GINS2, VRK1, NAT10, GDAP1, IMPDH2, GNAZ, SPRTN, PAGR1, CCDC28A-AS1, ELOVL4, RBBP7,
FTLP12, NEU4, YARS1, C18ORF21, SCML1, KCNC1, FOXI3, PAICS, DHX37, CSNK1E, ALKAL1, EBF3, WDR3, DCLRE1B, EGR4, DRG1, IARS1, ENTREP3, PDCD2, FFAR3, ELP1, LBR, EIF3D, NDC1, CCDC117

Transcription factor: ALX4 (ALX homeobox 4)
